Transcription factor: ZNF462 (zinc finger protein 462)
Species: Homo sapiens
Database: ChEA3 tissue library, heart
Content: genes co-expressed with the factor in samples of this tissue

Co-expressed genes (300):
ZNF519, GPATCH2L, KCNB1, FAM227A, BACH2, ASXL3, STXBP4, EPC1, ZNF571, CEP152, EMC3-AS1, TULP4, TIAM2, KIAA2012, ZNF552, ZBTB8B, NCBP3, ZNF273, XKR5, NPAP1, ZNF549, ALOX12P2, MCM9, RAD54L2, ZNF701,
FANCC, KIF6, GSTO2, MAPKAPK5, ZBTB35, ZNF714, ZKSCAN2, SIGLEC8, SSTR2, SGO1, ZNF43, ESR2, USP6NL, HELB, CECR7, ZNF625, HNRNPA1P14, RP11-226E21.4, HSD17B2, ZNF778, USP3, RDH16, ZNF445, MCPH1, LRRC37B,
BTBD3, EDRF1, ZNF490, IGFL4, KAT6B, TPM3P9, CCND2, FAM47E, TTC28, PRDM2, DHX57, HNRNPA1P54, ZNF141, WRN, PFN1P2, ZNF708, CFAP92, IYD, CHST6, TTC34, CCDC18, INO80D, KMT2A, NHSL2, CDC14A,
TTF2, MDM4, DYRK2, LMNTD1, DYNAP, HNRNPU, SPIN4, CCDC171, SCIN, CDKL5, ARID2, ZNF793, RP11-15H20.8, TPH2, GTF2IP7, DET1, PCGF3, ERCC6L2, KNOP1, AKR1B15, SOX5, TLK2, ZNF154, STRBP, SRGAP1,
LRRC37A4P, SPATA17, LRRC37A9P, RP11-453N18.1, LHX4, RP11-317B17.4, ABRAXAS1, PHLPP2, CFL1P1, SUZ12P1, SIAH1, RP11-308D16.2, ZNF551, KIF27, OPRM1, NEDD4L, CA5B, SLC16A10, NVL, DNAH14, ZNF543, RP11-646I6.3, LRRC74B, ERVW-1, ZNF780A,
GRK3, OPRD1, FIRRM, PSPC1, ZMYM4, PUS7L, ENPP7P8, ANKEF1, ZNF788P, ZNF236, ZNF876P, MTERF1, SLC13A4, RBM47, FAM149B1, TLN2, CSPP1, DDHD1, BEND3, GTF2IP12, TNRC6C, RAD52, ZC3H12B, STX17, RBM26,
BMS1P1, NBPF1, TESPA1, NUP214, SMAD1, SMIM31, WWOX, CCDC150P1, CREB1, MED28, ITFG2, MLLT10, RP13-726E6.2, ZNF608, MTO1, DMXL2, ZNF430, ZNF254, RP11-113C12.4, CFAP91, POU2F1, ZNF595, RNFT2, TUBA1B, ACSF3,
APOL4, SHISA9, CCDC148, RP11-1023L17.1, RAB11FIP1P1, AP000769.1, CCDC30, NCOR1, CHMP1B2P, ZNF268, DTNB, MAGI2, DICER1, ATAD2B, SLC35F4, ABCC6, RBM4B, BPTF, SASS6, STIM2, TCTN2, NOL10, ZNF431, ACVR2A, FAR2,
ZNF385C, GLYATL1, TNFRSF13C, PRR4, RBM28, EML6, FBXW8, SETD2, MACC1, ZNF660, POLD3, WDR89, HLA-DPB2, ARMCX4, ZNF85, CTCFL, EFCAB3, MTRFR, MTARC1, NSD3, DONSON, ZNF587, LRRC37BP1, TMPRSS11B, XRCC2,
BMS1, ZNF557, CYB5R5, TET1, RUNX1T1, EFHC1, HYDIN, ZNF107, RP11-167N24.3, NIPBL, ANKRD17, CHST12, TNRC6B, OCLN, ZNF101, DCP1A, DUOX1, RP11-252A24.2, AL023806.1, SETMAR, ZNF124, AC007875.2, IFT38, SPEN, ZNF548,
ZNF28, CAPS2, REST, CHRNA7, ZNF426, ZNF761, RP11-153M7.3, GABPB1, MED6, GIGYF2, PSMD10P1, NRIP1, DMAC2L, LRRC8B, PCDHA4, PRR14L, NOL9, ZNF525, C21orf91, ALG10, CLUHP3, KSR2, FAM221A, ZNF721, AGO1,
MAK, GEMIN6, ZNF321P, AP000350.6, TMEM33, ZKSCAN7, RNF2, NFATC3, NUP155, MCM8, C12orf60, ZNF460, NOTCH2NLA, NUGGC, SRGAP3, CTD-2666L21.2, UGT1A1, SMIM8, SLC60A2, ELMO1, B3GALT5, TMC7, RP11-153I24.5, ZNF829, NCMAP
